Organism: Mus musculus
Source: Alliance of Genome Resources curated wild-type expression (part 2 of 5)
Aspect: anatomical structure

Genes expressed here, continued:
- Ctla2a: (TS23, RNA in situ) PMID:21267068
- Ctnna1: (TS22, RNA in situ) PMID:14681479
- Ctnna2 (catenin alpha 2): (TS23, RNA in situ) PMID:21267068; (TS22, RNA in situ) PMID:14681479
- Ctnnb1: (TS28, RT-PCR); (TS22, RNA in situ) PMID:14681479
- Ctnnbip1: (TS28, knock-in reporter) PMID:24194600
- Ctps1: (TS22, RNA in situ) PMID:14681479
- Cttn (cortactin): (TS28, knock-in reporter) PMID:24194600
- Cul4a: (TS28, knock-in reporter) PMID:24194600
- Cul5: (TS28, knock-in reporter) PMID:24194600
- Cux1: (TS22, RNA in situ) PMID:14681479
- Cx3cl1: (TS23, RNA in situ) PMID:21267068
- Cxcl12: (TS28, knock-in reporter) PMID:24194600; (TS28, RT-PCR); 1 more
- Cxcl2: (TS21, immunohistochemistry) PMID:11444905
- Cxcl3: (TS28, knock-in reporter) PMID:24194600
- Cxxc4 (CXXC finger 4): (TS23, RNA in situ) PMID:21267068
- Cyb5d1: (TS28, knock-in reporter) PMID:24194600
- Cyb5d2: (TS28, knock-in reporter) PMID:24194600
- Cyb5r3: (TS28, knock-in reporter) PMID:24194600
- Cybb: (TS28, RT-PCR)
- Cyld: (TS23, RNA in situ) PMID:21267068
- Cyp1b1: (TS22, RNA in situ) PMID:14681479
- Cyp26a1: (TS22, RNA in situ) PMID:14681479
- Cyp26b1: (TS22, RNA in situ) PMID:11744378
- Cyp2j6: (TS23, RNA in situ) PMID:21267068; (TS22, RNA in situ) PMID:14681479
- Cyp2j9 (cytochrome P450, family 2, subfamily j, polypeptide 9): (TS23, RNA in situ) PMID:21267068; (TS22, RNA in situ) PMID:14681479
- Cyp39a1 (cytochrome P450, family 39, subfamily a, polypeptide 1): (TS22, RNA in situ) PMID:14681479
- Cyp3a11: (TS22, RNA in situ) PMID:14681479
- Cyp4f13: (TS22, RNA in situ) PMID:14681479
- Cyp7b1: (TS28, RT-PCR)
- D130043K22Rik: (TS28, knock-in reporter) PMID:24194600
- D16Ertd472e: (TS22, RNA in situ) PMID:14681479
- Daam1: (TS28, knock-in reporter) PMID:24194600
- Daam2: (TS28, knock-in reporter) PMID:24194600
- Dab1: (TS22, RNA in situ) PMID:14681479
- Dact1 (dishevelled-binding antagonist of beta-catenin 1): (TS23, RNA in situ) PMID:21267068
- Dact2: (TS23, RNA in situ) PMID:21267068
- Dad1: (TS28, RT-PCR); (TS22, RNA in situ) PMID:14681479
- Dag1: (TS28, RT-PCR); (TS19, immunohistochemistry) PMID:17676646
- Dapk1: (TS28, knock-in reporter) PMID:24194600
- Dars2: (TS22, RNA in situ) PMID:14681479
- Dazap1 (DAZ associated protein 1): (TS22, RNA in situ) PMID:14681479
- Dbh: (TS20, RNA in situ) PMID:9435281
- Dbn1: (TS28, knock-in reporter) PMID:24194600
- Dbr1: (TS28, knock-in reporter) PMID:24194600
- Dbt: (TS22, RNA in situ) PMID:14681479
- Dcaf10: (TS28, knock-in reporter) PMID:24194600
- Dcaf17 (DDB1 and CUL4 associated factor 17): (TS23, RNA in situ) PMID:21267068
- Dcaf4: (TS23, RNA in situ) PMID:21267068
- Dclk2: (TS22, RNA in situ) PMID:14681479
- Dcn: (TS22, RNA in situ) PMID:14681479
- Dcps: (TS28, knock-in reporter) PMID:24194600
- Dctd (dCMP deaminase): (TS22, RNA in situ) PMID:14681479
- Dctn2 (dynactin 2): (TS28, knock-in reporter) PMID:24194600
- Dcxr: (TS28, knock-in reporter) PMID:24194600
- Ddc: (TS22, RNA in situ) PMID:14681479
- Ddhd1: (TS23, RNA in situ) PMID:21267068
- Ddit3: (TS28, knock-in reporter) PMID:24194600
- Ddr2: (TS23, RNA in situ) PMID:21267068
- Ddt: (TS28, knock-in reporter) PMID:24194600
- Ddx39a: (TS28, knock-in reporter) PMID:24194600
- Ddx3x: (TS28, RT-PCR); (TS22, RNA in situ) PMID:14681479
- Ddx5: (TS22, RNA in situ) PMID:14681479
- Degs1: (TS22, RNA in situ) PMID:14681479
- Dennd2c: (TS28, knock-in reporter) PMID:24194600
- Dennd2d: (TS28, knock-in reporter) PMID:24194600
- Dgcr2: (TS28, RT-PCR)
- Dgka: (TS23, RNA in situ) PMID:21267068; (TS22, RNA in situ) PMID:14681479
- Dgkg (diacylglycerol kinase, gamma): (TS22, RNA in situ) PMID:14681479
- Dgkq (diacylglycerol kinase, theta): (TS28, knock-in reporter) PMID:24194600
- Dhcr24: (TS22, RNA in situ) PMID:14681479
- Dhh: (TS28, RT-PCR)
- Dhrs3: (TS22, RNA in situ) PMID:14681479
- Dhx16: (TS28, knock-in reporter) PMID:24194600
- Dhx29: (TS28, knock-in reporter) PMID:24194600
- Dhx30: (TS28, knock-in reporter) PMID:24194600
- Dicer1: (TS22, RNA in situ) PMID:14681479; (TS28, knock-in reporter) PMID:24194600
- Dip2a: (TS28, RT-PCR) PMID:20861081
- Dkk4: (TS28, knock-in reporter) PMID:24194600; (TS22, RNA in situ) PMID:14681479
- Dld: (TS22, RNA in situ) PMID:14681479
- Dlg5: (TS28, knock-in reporter) PMID:24194600
- Dlk1: (TS22, RNA in situ) PMID:14681479
- Dlk2: (TS23, RNA in situ) PMID:21267068
- Dll1: (TS22, RNA in situ) PMID:14681479
- Dlst: (TS22, RNA in situ) PMID:14681479
- Dlx1: (TS23, RNA in situ) PMID:21267068; (TS22, RNA in situ) PMID:14681479
- Dlx2: (TS22, RNA in situ) PMID:14681479
- Dlx3: (TS22, RNA in situ) PMID:14681479
- Dlx5: (TS22, RNA in situ) PMID:14681479
- Dlx6: (TS22, RNA in situ) PMID:14681479
- Dmap1: (TS28, knock-in reporter) PMID:24194600
- Dmp1: (TS28, knock-in reporter) PMID:24194600
- Dmrta2: (TS22, RNA in situ) PMID:14681479
- Dnah5: (TS28, knock-in reporter) PMID:24194600
- Dnaja1: (TS28, knock-in reporter) PMID:24194600
- Dnaja4 (DnaJ heat shock protein family (Hsp40) member A4): (TS28, knock-in reporter) PMID:24194600
- Dnajb12: (TS28, knock-in reporter) PMID:24194600
- Dnajb9: (TS22, RNA in situ) PMID:14681479
- Dnajc14 (DnaJ heat shock protein family (Hsp40) member C14): (TS28, knock-in reporter) PMID:24194600
- Dnajc16 (DnaJ heat shock protein family (Hsp40) member C16): (TS28, knock-in reporter) PMID:24194600; (TS22, RNA in situ) PMID:14681479
- Dnajc2: (TS28, RT-PCR)
- Dnajc28: (TS28, knock-in reporter) PMID:24194600
- Dnajc3: (TS28, RT-PCR)
- Dnajc7: (TS28, knock-in reporter) PMID:24194600
- Dnajc9: (TS28, knock-in reporter) PMID:24194600
- Dnmt1: (TS22, RNA in situ) PMID:14681479
- Dnmt3l: (TS22, RNA in situ) PMID:14681479
- Dnttip1: (TS28, knock-in reporter) PMID:24194600
- Dpf2: (TS22, RNA in situ) PMID:14681479
- Dpm1 (dolichyl-phosphate mannosyltransferase subunit 1, catalytic): (TS22, RNA in situ) PMID:14681479
- Dpm2: (TS28, knock-in reporter) PMID:24194600
- Dpm3: (TS28, knock-in reporter) PMID:24194600
- Dppa1: (TS28, knock-in reporter) PMID:24194600
- Dpyd: (TS23, RNA in situ) PMID:21267068; (TS22, RNA in situ) PMID:14681479
- Dpysl3: (TS22, RNA in situ) PMID:14681479
- Dpysl4: (TS22, RNA in situ) PMID:14681479
- Dram1: (TS28, knock-in reporter) PMID:24194600
- Dram2: (TS28, knock-in reporter) PMID:24194600
- Drd1: (TS22, RNA in situ) PMID:14681479; (TS28, RT-PCR)
- Drd2: (TS22, RNA in situ) PMID:14681479
- Drd4: (TS28, RT-PCR)
- Drd5: (TS28, RT-PCR)
- Drp2: (TS28, RT-PCR)
- Dsc2: (TS23, RNA in situ) PMID:21267068; (TS28, RT-PCR)
- Dsc3: (TS28, knock-in reporter) PMID:24194600
- Dspp: (TS28, knock-in reporter) PMID:24194600
- Dst: (TS23, RNA in situ) PMID:21267068; (TS28, knock-in reporter) PMID:24194600
- Dstn: (TS23, RNA in situ) PMID:21267068
- Dtx1: (TS22, RNA in situ) PMID:17953485; (TS22, RNA in situ) PMID:14681479
- Dusp14: (TS22, RNA in situ) PMID:14681479
- Dusp16: (TS22, RNA in situ) PMID:14681479
- Dusp7: (TS22, RNA in situ) PMID:14681479
- Dvl2: (TS28, RT-PCR)
- Dvl3: (TS28, RT-PCR)
- E2f3 (E2F transcription factor 3): (TS22, RNA in situ) PMID:14681479
- E2f4: (TS22, RNA in situ) PMID:14681479
- E2f6: (TS22, RNA in situ) PMID:14681479
- E4f1: (TS22, RNA in situ) PMID:14681479
- Eaf1: (TS28, knock-in reporter) PMID:24194600
- Ece1: (TS23, RNA in situ) PMID:21267068
- Echs1: (TS22, RNA in situ) PMID:14681479
- Eci2: (TS28, knock-in reporter) PMID:24194600
- Ecm1: (TS28, knock-in reporter) PMID:24194600
- Ecscr: (TS28, knock-in reporter) PMID:24194600
- Edn1: (TS28, RT-PCR)
- Ednra: (TS28, knock-in reporter) PMID:24194600
- Ednrb: (TS23, RNA in situ) PMID:21267068
- Eef1a1: (TS28, RT-PCR)
- Eef1a2: (TS28, RT-PCR)
- Eef1akmt2: (TS28, knock-in reporter) PMID:24194600
- Efemp1 (epidermal growth factor-containing fibulin-like extracellular matrix protein 1): (TS28, knock-in reporter) PMID:24194600
- Efna1: (TS22, RNA in situ) PMID:14681479
- Efna2: (TS22, RNA in situ) PMID:14681479
- Efna5: (TS22, RNA in situ) PMID:14681479
- Efnb1: (TS22, RNA in situ) PMID:14681479
- Efnb2: (TS23, RNA in situ) PMID:21267068
- Efnb3 (ephrin B3): (TS22, RNA in situ) PMID:17953485
- Efs: (TS28, RT-PCR)
- Egf: (TS28, RT-PCR)
- Egfl8 (EGF-like domain 8): (TS28, knock-in reporter) PMID:24194600
- Egln3: (TS28, knock-in reporter) PMID:24194600
- Ehmt1: (TS22, RNA in situ) PMID:14681479
- Ehmt2: (TS22, RNA in situ) PMID:14681479
- Ei24: (TS28, RT-PCR)
- Eif1b (eukaryotic translation initiation factor 1B): (TS28, knock-in reporter) PMID:24194600
- Eif2b4: (TS28, knock-in reporter) PMID:24194600
- Eif4ebp3: (TS28, knock-in reporter) PMID:24194600
- Eif4h: (TS28, knock-in reporter) PMID:24194600
- Elavl1: (TS28, knock-in reporter) PMID:24194600
- Elavl2: (TS23, RNA in situ) PMID:21267068; (TS28, RT-PCR)
- Elf1: (TS22, RNA in situ) PMID:14681479; (TS23, RNA in situ) PMID:21267068
- Elf2: (TS22, RNA in situ) PMID:14681479
- Elf4: (TS22, RNA in situ) PMID:14681479
- Elfn1: (TS28, knock-in reporter) PMID:24194600
- Elk1 (ETS transcription factor ELK1): (TS22, RNA in situ) PMID:14681479
- Elof1: (TS28, knock-in reporter) PMID:24194600
- Elovl5: (TS22, RNA in situ) PMID:14681479
- Elovl6: (TS22, RNA in situ) PMID:14681479
- Emb: (TS23, RNA in situ) PMID:21267068
- Emc10: (TS28, knock-in reporter) PMID:24194600
- Emc8: (TS28, knock-in reporter) PMID:24194600
- Emg1: (TS28, knock-in reporter) PMID:24194600
- Emilin1: (TS24, RNA in situ) PMID:12475644
- Emilin3: (TS28, immunohistochemistry) PMID:22334695; (TS19, RNA in situ) PMID:22334695; 3 more
- En1: (TS23, RNA in situ) PMID:21267068; (TS22, RNA in situ) PMID:14681479; 1 more
- En2: (TS28, RT-PCR)
- Enc1: (TS22, RNA in situ) PMID:14681479
- Endog: (TS28, knock-in reporter) PMID:24194600
- Enho: (TS28, knock-in reporter) PMID:24194600
- Eno1: (TS22, RNA in situ) PMID:14681479
- Eno2: (TS28, RT-PCR)
- Eno3: (TS28, RT-PCR)
- Enox1: (TS28, knock-in reporter) PMID:24194600
- Enpp2 (ectonucleotide pyrophosphatase/phosphodiesterase 2): (TS22, RNA in situ) PMID:14681479
- Enpp5 (ectonucleotide pyrophosphatase/phosphodiesterase 5): (TS28, knock-in reporter) PMID:24194600
- Entpd3: (TS22, RNA in situ) PMID:14681479
- Entpd4: (TS22, RNA in situ) PMID:14681479
- Entpd6: (TS22, RNA in situ) PMID:14681479
- Entpd8: (TS28, knock-in reporter) PMID:24194600
- Eola1: (TS23, RNA in situ) PMID:21267068
- Epas1: (TS28, knock-in reporter) PMID:24194600
- Epb41: (TS28, knock-in reporter) PMID:24194600
- Epb41l1: (TS28, knock-in reporter) PMID:24194600
- Epb41l4a: (TS28, knock-in reporter) PMID:24194600
- Epb41l4b: (TS28, knock-in reporter) PMID:24194600
- Epcam: (TS22, RNA in situ) PMID:14681479; (TS19, RT-PCR) PMID:22266179
- Epha3: (TS22, RNA in situ) PMID:14681479
- Ephb2: (TS22, RNA in situ) PMID:14681479
- Ephb4: (TS28, RT-PCR)
- Epn3: (TS28, knock-in reporter) PMID:24194600
- Eppk1: (TS23, RNA in situ) PMID:21267068
- Eps8: (TS24, RNA in situ) PMID:14565974
- Eps8l1: (TS28, knock-in reporter) PMID:24194600
- Eps8l2: (TS24, RNA in situ) PMID:14565974; (TS28, knock-in reporter) PMID:24194600; 1 more
- Eps8l3: (TS22, RNA in situ) PMID:14681479
- Eras: (TS28, RT-PCR) PMID:28117393
- Erbb2: (TS28, RT-PCR)
- Erbb3: (TS28, RT-PCR); (TS23, RNA in situ) PMID:21267068
- Erc2: (TS23, RNA in situ) PMID:21267068
- Erf: (TS28, knock-in reporter) PMID:24194600
- Erh: (TS22, RNA in situ) PMID:14681479
- Ermp1: (TS28, knock-in reporter) PMID:24194600
- Esco2: (TS22, RNA in situ) PMID:14681479
- Esd: (TS22, RNA in situ) PMID:14681479
- Esr1: (TS22, RNA in situ) PMID:14681479; (TS28, RT-PCR)
- Esrra: (TS21, RNA in situ) PMID:9256346; (TS28, knock-in reporter) PMID:24194600
- Etfb: (TS22, RNA in situ) PMID:14681479
- Ethe1: (TS28, knock-in reporter) PMID:24194600
- Ets1: (TS22, RNA in situ) PMID:14681479
- Eva1c: (TS22, RNA in situ) PMID:14681479
- Evi2b: (TS28, knock-in reporter) PMID:24194600
- Exosc8: (TS28, knock-in reporter) PMID:24194600
- Ext2: (TS22, RNA in situ) PMID:14681479
- Extl3: (TS22, RNA in situ) PMID:14681479
- Eya2: (TS23, RNA in situ) PMID:21267068; (TS23, knock-in reporter) PMID:33715274; 1 more
- Ezh2: (TS28, RT-PCR)
- Ezr (ezrin): (TS28, RT-PCR); (TS23, RNA in situ) PMID:21267068; 1 more
- F13a1: (TS28, knock-in reporter) PMID:24194600
- F2rl1: (TS28, RT-PCR) PMID:20152175
- F7: (TS28, RT-PCR)
- F8: (TS28, RT-PCR)
- Fabp3: (TS28, RT-PCR)
- Fabp4: (TS23, RNA in situ) PMID:21267068
- Fadd: (TS28, RT-PCR)
- Fads1: (TS28, knock-in reporter) PMID:24194600
- Faf1: (TS28, RT-PCR)
- Fam114a2: (TS22, RNA in situ) PMID:14681479
- Fam120b (family with sequence similarity 120, member B): (TS28, knock-in reporter) PMID:24194600
- Fam151a: (TS28, knock-in reporter) PMID:24194600
- Fam184b: (TS23, RNA in situ) PMID:21267068
- Fam20a: (TS28, knock-in reporter) PMID:24194600
- Fam20c: (TS28, knock-in reporter) PMID:24194600
- Fam3d: (TS23, RNA in situ) PMID:21267068
- Fam72a: (TS28, knock-in reporter) PMID:24194600
- Fam76b: (TS23, RNA in situ) PMID:21267068
- Fars2: (TS22, RNA in situ) PMID:14681479
- Fas: (TS28, RT-PCR)
- Fastkd5: (TS28, knock-in reporter) PMID:24194600
- Fat3 (FAT atypical cadherin 3): (TS28, RT-PCR) PMID:31202927
- Fbln5: (TS23, RNA in situ) PMID:21267068
- Fbp2: (TS28, RT-PCR)
- Fbxl20: (TS28, knock-in reporter) PMID:24194600
- Fbxl22: (TS23, RNA in situ) PMID:21267068; (TS28, knock-in reporter) PMID:24194600
- Fbxo11: (TS28, knock-in reporter) PMID:24194600
- Fbxo30 (F-box protein 30): (TS28, knock-in reporter) PMID:24194600
- Fbxo32 (F-box protein 32): (TS23, RNA in situ) PMID:21267068
- Fbxo4: (TS23, RNA in situ) PMID:21267068
- Fbxo44: (TS28, knock-in reporter) PMID:24194600
- Fcer1g: (TS28, knock-in reporter) PMID:24194600
- Fcrla: (TS28, knock-in reporter) PMID:24194600
- Fdxacb1: (TS28, knock-in reporter) PMID:24194600
- Fermt1: (TS23, RNA in situ) PMID:21267068
- Ffar1: (TS28, knock-in reporter) PMID:24194600
- Fgb (fibrinogen beta chain): (TS28, knock-in reporter) PMID:24194600
- Fgd1: (TS28, RT-PCR)
- Fgf1: (TS22, RNA in situ) PMID:14681479
- Fgf12: (TS22, RNA in situ) PMID:14681479
- Fgf13: (TS22, RNA in situ) PMID:14681479
- Fgf18: (TS22, RNA in situ) PMID:14681479
- Fgf2: (TS22, RNA in situ) PMID:14681479
- Fgf7: (TS24, RNA in situ) PMID:8186145; (TS28, knock-in reporter) PMID:24194600
- Fgf9: (TS17, RNA in situ) PMID:10474167; (TS22, RNA in situ) PMID:14681479; 1 more
- Fgfr1: (TS28, RT-PCR)
- Fgfr2: (TS19, RNA in situ) PMID:1667382; (TS19, RNA in situ) PMID:22572615; 3 more
- Fgfr3: (TS22, RNA in situ) PMID:14681479
- Fgfr4: (TS22, RNA in situ) PMID:14681479
- Fh1 (fumarate hydratase 1): (TS22, RNA in situ) PMID:14681479
- Fhl1: (TS22, RNA in situ) PMID:14681479
- Fitm2: (TS28, knock-in reporter) PMID:24194600
- Fiz1: (TS23, RNA in situ) PMID:21267068
- Fjx1: (TS28, knock-in reporter) PMID:24194600
- Fkbp3: (TS22, RNA in situ) PMID:14681479
- Fkbp5: (TS28, RT-PCR); (TS28, knock-in reporter) PMID:24194600
- Fkbpl: (TS28, knock-in reporter) PMID:24194600
- Flg: (TS28, northern) PMID:11572870
- Flii: (TS28, knock-in reporter) PMID:24194600
- Flna: (TS20, RNA in situ) PMID:10679933
- Flot1: (TS22, RNA in situ) PMID:14681479
- Flot2: (TS28, RT-PCR)
- Flt1: (TS28, RT-PCR)
- Fmo2 (flavin containing monooxygenase 2): (TS23, RNA in situ) PMID:21267068
- Fn1: (TS21, immunohistochemistry) PMID:7526952; (TS20, immunohistochemistry) PMID:8937746
- Fnbp1l (formin binding protein 1-like): (TS28, knock-in reporter) PMID:24194600
- Fndc3b: (TS28, knock-in reporter) PMID:24194600
- Fnta: (TS28, knock-in reporter) PMID:24194600; (TS28, RT-PCR)
- Fos (Fos proto-oncogene, AP-1 transcription factor subunit): (TS28, RT-PCR)
- Fosb: (TS28, knock-in reporter) PMID:24194600
- Foxa1: (TS28, immunohistochemistry) PMID:15567715; (TS23, immunohistochemistry) PMID:15567715; 7 more
- Foxa2: (TS20, RNA in situ) PMID:8187630; (TS18, immunohistochemistry) PMID:8813084; 9 more
- Foxd1: (TS22, RNA in situ) PMID:14681479
- Foxd3: (TS22, RNA in situ) PMID:14681479
- Foxe1: (TS19, RT-PCR) PMID:22266179; (TS21, RT-PCR) PMID:22266179
- Foxf1: (TS23, RNA in situ) PMID:21267068; (TS20, knock-in reporter) PMID:12711542; 5 more
- Foxf2: (TS23, RNA in situ) PMID:21267068
- Foxi1: (TS22, RNA in situ) PMID:14681479
- Foxl1: (TS20, RNA in situ) PMID:8674414; (TS22, RNA in situ) PMID:14681479
- Foxn1: (TS28, knock-in reporter) PMID:24194600
- Foxo1: (TS28, knock-in reporter) PMID:24194600
- Foxo3: (TS28, knock-in reporter) PMID:24194600; (TS22, RNA in situ) PMID:14681479
- Foxp1: (TS28, knock-in reporter) PMID:24194600
- Foxp2 (forkhead box P2): (TS23, RNA in situ) PMID:21267068
- Fpgs: (TS28, RT-PCR)
- Fras1 (Fraser extracellular matrix complex subunit 1): (TS28, RT-PCR) PMID:17462874
- Frat2: (TS22, RNA in situ) PMID:14681479
- Frem1: (TS28, RT-PCR) PMID:17462874
- Frem2: (TS23, RNA in situ) PMID:21267068; (TS28, RT-PCR) PMID:17462874
- Frk: (TS28, RT-PCR)
- Frmd5: (TS23, RNA in situ) PMID:21267068
- Fscn1: (TS28, knock-in reporter) PMID:24194600
- Fstl1: (TS28, knock-in reporter) PMID:24194600; (TS28, RT-PCR) PMID:20861081
- Fstl3: (TS28, knock-in reporter) PMID:24194600
- Ftcd: (TS22, RNA in situ) PMID:14681479
- Fth1: (TS28, knock-in reporter) PMID:24194600
- Fubp3: (TS22, RNA in situ) PMID:14681479
- Furin: (TS28, knock-in reporter) PMID:24194600
- Fxyd3: (TS23, RNA in situ) PMID:21267068
- Fyn: (TS22, RNA in situ) PMID:14681479
- Fzd10: (TS22, RNA in situ) PMID:14681479
- Fzd2: (TS28, northern) PMID:10903145; (TS28, knock-in reporter) PMID:24194600
- Fzd3: (TS22, RNA in situ) PMID:14681479
- Fzd4: (TS22, RNA in situ) PMID:14681479; (TS28, knock-in reporter) PMID:24194600
- Fzd5: (TS28, knock-in reporter) PMID:24194600
- Fzd6: (TS22, RNA in situ) PMID:14681479; (TS23, RNA in situ) PMID:21267068
- Fzd7: (TS21, RT-PCR) PMID:22266179; (TS19, RT-PCR) PMID:22266179
- Fzd8: (TS21, RT-PCR) PMID:22266179; (TS19, RT-PCR) PMID:22266179
- G3bp1: (TS22, RNA in situ) PMID:14681479; (TS28, knock-in reporter) PMID:24194600
- Gabarapl2 (GABA type A receptor associated protein like 2): (TS28, knock-in reporter) PMID:24194600
- Gabbr1 (gamma-aminobutyric acid type B receptor subunit 1): (TS28, knock-in reporter)
- Gabpa: (TS22, RNA in situ) PMID:14681479
- Gabrb1: (TS22, RNA in situ) PMID:14681479; (TS22, RNA in situ) PMID:17953485
- Gabrb2: (TS22, RNA in situ) PMID:17953485; (TS22, RNA in situ) PMID:14681479
- Gabrr2: (TS28, knock-in reporter) PMID:24194600
- Gad1: (TS28, RT-PCR)
- Gad2: (TS22, RNA in situ) PMID:17953485; (TS22, RNA in situ) PMID:14681479; 1 more
- Gadd45g: (TS22, RNA in situ) PMID:14681479
- Gal: (TS28, RT-PCR)
- Galk1: (TS22, RNA in situ) PMID:14681479
- Galnt1: (TS22, RNA in situ) PMID:14681479
- Galnt17: (TS22, RNA in situ) PMID:14681479; (TS28, knock-in reporter) PMID:24194600
- Galnt18: (TS22, RNA in situ) PMID:14681479; (TS23, RNA in situ) PMID:21267068
- Galnt3: (TS22, RNA in situ) PMID:14681479
- Galp: (TS28, knock-in reporter) PMID:24194600
- Gan: (TS22, RNA in situ) PMID:14681479
- Ganab: (TS22, RNA in situ) PMID:14681479
- Gapdh: (TS22, RNA in situ) PMID:14681479
- Gart: (TS22, RNA in situ) PMID:14681479
- Gas1 (growth arrest specific 1): (TS22, RNA in situ) PMID:14681479; (TS28, RT-PCR)
- Gas5: (TS22, RNA in situ) PMID:14681479
- Gata1: (TS22, RNA in situ) PMID:14681479
- Gata2: (TS22, RNA in situ) PMID:14681479
- Gata3: (TS22, RNA in situ) PMID:14681479
- Gata6: (TS20, immunohistochemistry) PMID:14516673
- Gc: (TS28, knock-in reporter) PMID:24194600
- Gcat: (TS22, RNA in situ) PMID:14681479; (TS23, RNA in situ) PMID:21267068
- Gcdh: (TS28, RT-PCR)
- Gch1 (GTP cyclohydrolase 1): (TS22, RNA in situ) PMID:14681479
- Gck: (TS28, RT-PCR)
- Gclc: (TS23, RNA in situ) PMID:21267068; (TS22, RNA in situ) PMID:14681479
- Gcnt1: (TS22, RNA in situ) PMID:14681479
- Gcsam: (TS28, RT-PCR)
- Gdi2 (GDP dissociation inhibitor 2): (TS22, RNA in situ) PMID:14681479
- Gdnf (glial cell line derived neurotrophic factor): (TS28, RT-PCR) PMID:28973166; (TS28, RT-PCR)
- Gem (GTP binding protein overexpressed in skeletal muscle): (TS23, RNA in situ) PMID:21267068
- Gfap: (TS22, RNA in situ) PMID:14681479
- Gfod2: (TS28, knock-in reporter) PMID:24194600
- Gfpt1: (TS28, knock-in reporter) PMID:24194600
- Gfra1: (TS23, RNA in situ) PMID:21267068
- Gfy: (TS23, RNA in situ) PMID:21267068
- Gga1: (TS28, knock-in reporter) PMID:24194600
- Gh: (TS28, knock-in reporter) PMID:24194600
- Ghitm: (TS22, RNA in situ) PMID:14681479
- Ghr: (TS28, RT-PCR)
- Ghrh (growth hormone releasing hormone): (TS28, RT-PCR)
- Gimap6 (GTPase, IMAP family member 6): (TS28, knock-in reporter) PMID:24194600
- Gimap8: (TS28, knock-in reporter) PMID:24194600
- Ginm1: (TS28, knock-in reporter) PMID:24194600
- Gins1: (TS22, RNA in situ) PMID:14681479
- Gja1: (TS22, RNA in situ) PMID:14681479
- Gjb3: (TS28, knock-in reporter) PMID:24194600
- Gjc1: (TS28, knock-in reporter) PMID:24194600
- Gkn1: (TS28, knock-in reporter) PMID:24194600
- Gla: (TS28, RT-PCR)
- Glb1: (TS22, RNA in situ) PMID:14681479
- Glce: (TS22, RNA in situ) PMID:14681479
- Gli1: (TS23, RNA in situ) PMID:21267068
- Glrb: (TS22, RNA in situ) PMID:14681479
- Glrp1: (TS28, RT-PCR)
- Gls2: (TS22, RNA in situ) PMID:14681479
- Gm12295 (predicted gene 12295): (TS23, RNA in situ) PMID:21267068
- Gm16434: (TS23, RNA in situ) PMID:21267068
- Gm20186: (TS22, RNA in situ) PMID:14681479
- Gm3099: (TS23, RNA in situ) PMID:21267068
- Gm6676: (TS23, RNA in situ) PMID:21267068
- Gmppb: (TS22, RNA in situ) PMID:14681479
- Gmpr: (TS22, RNA in situ) PMID:14681479
- Gmpr2: (TS22, RNA in situ) PMID:14681479
- Gmps: (TS22, RNA in situ) PMID:14681479
- Gna14: (TS23, RNA in situ) PMID:21267068
- Gnai2: (TS22, RNA in situ) PMID:14681479
- Gnao1: (TS28, knock-in reporter) PMID:24194600; (TS22, RNA in situ) PMID:14681479
- Gnb1: (TS28, RT-PCR)
- Gne: (TS22, RNA in situ) PMID:14681479
- Gnpat: (TS22, RNA in situ) PMID:14681479
- Gnpda2: (TS28, knock-in reporter) PMID:24194600
- Gnpnat1: (TS22, RNA in situ) PMID:14681479
- Golga4: (TS22, RNA in situ) PMID:14681479
- Golga7: (TS28, knock-in reporter) PMID:24194600
- Got2: (TS22, RNA in situ) PMID:14681479
- Gp9: (TS28, knock-in reporter) PMID:24194600
- Gpank1: (TS28, knock-in reporter) PMID:24194600
- Gpd2: (TS22, RNA in situ) PMID:14681479
- Gpi1: (TS22, RNA in situ) PMID:14681479
- Gpld1: (TS22, RNA in situ) PMID:14681479; (TS28, knock-in reporter) PMID:24194600
- Gpr137b (G protein-coupled receptor 137B): (TS28, knock-in reporter) PMID:24194600
- Gpr153: (TS23, RNA in situ) PMID:21267068
- Gpr19: (TS28, RT-PCR)
- Gpr20: (TS28, knock-in reporter) PMID:24194600
- Gpr22: (TS28, knock-in reporter) PMID:24194600
- Gpr65 (G-protein coupled receptor 65): (TS28, RT-PCR); (TS28, knock-in reporter) PMID:24194600
- Gpr84: (TS28, knock-in reporter) PMID:24194600
- Gpr87: (TS28, knock-in reporter) PMID:24194600
- Gprc5a: (TS26, knock-in reporter) PMID:15677768
- Gprc5b: (TS28, knock-in reporter) PMID:24194600
- Gpsm1 (G-protein signalling modulator 1 (AGS3-like, C. elegans)): (TS28, knock-in reporter) PMID:24194600
- Gpsm3: (TS28, knock-in reporter) PMID:24194600
- Gpt (glutamic pyruvic transaminase, soluble): (TS22, RNA in situ) PMID:14681479
- Gpx1: (TS28, knock-in reporter) PMID:24194600
- Gpx3: (TS22, RNA in situ) PMID:14681479
- Gpx6: (TS22, RNA in situ) PMID:14681479
- Gpx8: (TS22, RNA in situ) PMID:14681479
- Grb2: (TS28, RT-PCR)
- Grhl1: (TS25, RNA in situ) PMID:16831572; (TS23, RNA in situ) PMID:16831572
- Grhl2: (TS23, RNA in situ) PMID:16831572; (TS23, RNA in situ) PMID:21267068; 5 more
- Grhl3 (grainyhead like transcription factor 3): (TS25, RNA in situ) PMID:16831572; (TS20, RNA in situ) PMID:16831572; 4 more
- Gria1: (TS28, RT-PCR)
- Gria2: (TS28, RT-PCR)
- Grid1: (TS28, RT-PCR)
- Grin1: (TS22, RNA in situ) PMID:14681479; (TS22, RNA in situ) PMID:17953485
- Grin2b: (TS28, RT-PCR); (TS28, knock-in reporter) PMID:24194600
- Grk5: (TS28, knock-in reporter) PMID:24194600
- Gsc: (TS28, RT-PCR) PMID:9598346
- Gsdmc: (TS28, RNA in situ) PMID:17350798
- Gsdmc2: (TS28, RNA in situ) PMID:17350798
- Gsdmc3: (TS28, RNA in situ) PMID:17350798
- Gsdmc4: (TS28, RNA in situ) PMID:17350798
- Gsdme: (TS28, RT-PCR)
- Gsn (gelsolin): (TS22, RNA in situ) PMID:14681479
- Gss (glutathione synthetase): (TS22, RNA in situ) PMID:14681479
- Gsta1: (TS22, RNA in situ) PMID:14681479
- Gsta13: (TS22, RNA in situ) PMID:14681479
- Gsta2: (TS22, RNA in situ) PMID:14681479
- Gsta4: (TS23, RNA in situ) PMID:21267068; (TS22, RNA in situ) PMID:14681479
- Gstm2: (TS22, RNA in situ) PMID:14681479
- Gsto1: (TS23, RNA in situ) PMID:21267068
- Gsto2: (TS22, RNA in situ) PMID:14681479
- Gstp1: (TS22, RNA in situ) PMID:14681479
- Gstt2: (TS28, RT-PCR)
- Gsx1: (TS22, RNA in situ) PMID:14681479
- Gtf2h5: (TS23, RNA in situ) PMID:21267068
- Gtf2ird1: (TS19, immunohistochemistry) PMID:12971990; (TS17, immunohistochemistry) PMID:12971990; 5 more
- Gtf3c2: (TS22, RNA in situ) PMID:14681479
- Gtpbp10: (TS28, knock-in reporter) PMID:24194600
- Guca2a: (TS23, RNA in situ) PMID:21267068
- Gucy1a1: (TS23, RNA in situ) PMID:21267068; (TS22, RNA in situ) PMID:14681479
- Gucy1b1: (TS23, RNA in situ) PMID:21267068; (TS22, RNA in situ) PMID:14681479
- Guk1: (TS22, RNA in situ) PMID:14681479
- Gyg1: (TS28, knock-in reporter) PMID:24194600
- Gys1: (TS22, RNA in situ) PMID:14681479
- H1f10: (TS21, immunohistochemistry) PMID:28766996
- H2-D1: (TS28, RT-PCR)
- H2-DMa (histocompatibility 2, class II, locus DMa): (TS28, RT-PCR)
- H2-DMb1: (TS28, RT-PCR)
- H2-T10 (histocompatibility 2, T region locus 10): (TS23, RNA in situ) PMID:21267068
- H2-T22 (histocompatibility 2, T region locus 22): (TS23, RNA in situ) PMID:21267068
- H2bc4: (TS22, RNA in situ) PMID:14681479
- H3f3b: (TS28, knock-in reporter) PMID:24194600
- Haao: (TS28, knock-in reporter) PMID:24194600
- Hace1 (HECT domain and ankyrin repeat containing, E3 ubiquitin protein ligase 1): (TS28, knock-in reporter) PMID:24194600
- Hacl1: (TS28, knock-in reporter) PMID:24194600
- Hadh: (TS28, RT-PCR)
- Hadha (hydroxyacyl-CoA dehydrogenase trifunctional multienzyme complex subunit alpha): (TS22, RNA in situ) PMID:14681479
- Hagh: (TS22, RNA in situ) PMID:14681479
- Hand2: (TS23, RNA in situ) PMID:21267068
- Hap1: (TS22, RNA in situ) PMID:14681479
- Hars1: (TS28, RT-PCR); (TS22, RNA in situ) PMID:14681479
- Has2: (TS22, RNA in situ) PMID:14681479
- Haus1: (TS23, RNA in situ) PMID:21267068
- Hccs: (TS28, RT-PCR)
- Hcst: (TS28, knock-in reporter) PMID:24194600
- Hdac10: (TS28, knock-in reporter) PMID:24194600
- Hddc3: (TS28, knock-in reporter) PMID:24194600
- Heg1: (TS28, knock-in reporter) PMID:24194600
- Hepacam: (TS22, RNA in situ) PMID:17953485; (TS22, RNA in situ) PMID:14681479
- Herc3: (TS23, RNA in situ) PMID:21267068
- Herpud2: (TS28, knock-in reporter) PMID:24194600
- Hes1: (TS23, RNA in situ) PMID:21267068
- Hes3: (TS22, RNA in situ) PMID:14681479
- Hes6: (TS22, RNA in situ) PMID:14681479
- Hexb: (TS28, knock-in reporter) PMID:24194600
- Heyl: (TS25, RNA in situ) PMID:11044625; (TS28, knock-in reporter) PMID:24194600
- Hgf: (TS23, RNA in situ) PMID:28758209; (TS22, RNA in situ) PMID:14681479; 2 more
- Hhip: (TS28, RT-PCR) PMID:31202927
- Hibadh: (TS28, knock-in reporter) PMID:24194600
- Higd2a: (TS28, knock-in reporter) PMID:24194600
- Hip1r: (TS23, RNA in situ) PMID:21267068
- Hipk2: (TS22, RNA in situ) PMID:14681479
- Hivep1 (human immunodeficiency virus type I enhancer binding protein 1): (TS28, knock-in reporter) PMID:24194600
- Hk1 (hexokinase 1): (TS22, RNA in situ) PMID:14681479
- Hlf: (TS22, RNA in situ) PMID:14681479
- Hmbs: (TS28, knock-in reporter) PMID:24194600
- Hmga1: (TS23, RNA in situ) PMID:21267068; (TS28, knock-in reporter) PMID:24194600
- Hmga1b: (TS23, RNA in situ) PMID:21267068
- Hmga2: (TS23, RNA in situ) PMID:21267068
- Hmgb2: (TS23, RNA in situ) PMID:21267068
- Hmgn1: (TS22, RNA in situ) PMID:14681479
- Hmx2: (TS28, knock-in reporter) PMID:24194600
- Hnf1b: (TS22, RNA in situ) PMID:14681479
- Hnf4a (hepatic nuclear factor 4, alpha): (TS22, RNA in situ) PMID:14681479

Structure: esophagus
Identifier: EMAPA:16833
Parent terms: part of gut; part of foregut
Child terms with annotated genes: esophagus mesenchyme (45); esophagus epithelium (212); esophagus mesentery (8); esophagus vascular element (1); esophagus lumen (4); esophagus mucosa (217); esophagus muscularis (24); esophagus wall (3)
